furrow canal
Drosophila melanogaster, FlyBase phenotype annotations (phenotypic class, or the anatomical structure affected)

Stable infoldings of plasma membrane, rich in the cytoskeletal proteins F-actin and myosin II, present at the leading edge of membrane invagination during cellularization.

Identifier: FBbt:00005429
Parent terms: is a cell component; part of stage 5 embryo

Genes whose perturbation gives this phenotype (12):
- Apc2 (Adenomatous polyposis coli 2): Apc2<g10> (embryonic stage 4, maternal effect) PMID:19279137; Apc2<d40> (embryonic stage 4, maternal effect) PMID:19279137; Apc2<ΔS> (embryonic stage 4, maternal effect) PMID:19279137
- dia (diaphanous): dia<5> (embryonic stage 4, maternal effect) PMID:19279137; dia<k07135> (embryonic stage 4, maternal effect) PMID:19279137; dia<5> (germline clone) PMID:15689371
- dop (drop out): dop<1> (embryonic stage 5) PMID:24803657
- Eb1 (Eb1): Eb1<B13> (embryonic stage 4, maternal effect) PMID:19279137
- Graf (GTPase regulator associated with FAK): Graf<CR57> PMID:33835025
- RhoGEF2 (Rho guanine nucleotide exchange factor 2): RhoGEF2<04291> (germline clone) PMID:15699213; RhoGEF2<1.1> (germline clone) PMID:15689371; RhoGEF2<04291> (germline clone) PMID:20060902
- scra (scraps): scra<6> (maternal effect) PMID:15930114
- Sec5 (Secretory 5): Sec5<ts1> (germline clone, non-rescuable maternal effect) PMID:20630948
- slam (slow as molasses): slam<35.16> (germline clone) PMID:20060902
- sqh (spaghetti squash): sqh<1> (posterior) PMID:14657248
- Src64B (Src oncogene at 64B): Src64B<Δ17> PMID:14736750
- zld (zelda): zld<294> (embryonic stage, germline clone) PMID:18931655
